# ATP6AP1L

Organism: Homo sapiens
Source: miEAA, miRTarBase mature

microRNAs (57):
hsa-miR-100-5p, hsa-miR-1236-3p, hsa-miR-1237-3p, hsa-miR-1238-3p, hsa-miR-1248, hsa-miR-1281, hsa-miR-130b-5p, hsa-miR-1470, hsa-miR-192-3p, hsa-miR-1976, hsa-miR-204-5p, hsa-miR-211-5p, hsa-miR-2276-5p, hsa-miR-3124-3p, hsa-miR-335-5p, hsa-miR-3678-5p, hsa-miR-370-3p, hsa-miR-4268, hsa-miR-4279, hsa-miR-4287, hsa-miR-4423-5p, hsa-miR-4448, hsa-miR-4469, hsa-miR-4646-3p, hsa-miR-4659a-3p,
hsa-miR-4659b-3p, hsa-miR-4667-3p, hsa-miR-4685-3p, hsa-miR-4691-5p, hsa-miR-4753-3p, hsa-miR-4768-5p, hsa-miR-4778-3p, hsa-miR-5193, hsa-miR-642a-5p, hsa-miR-6501-5p, hsa-miR-660-3p, hsa-miR-670-3p, hsa-miR-6741-3p, hsa-miR-6749-3p, hsa-miR-6772-3p, hsa-miR-6792-3p, hsa-miR-6809-3p, hsa-miR-6817-3p, hsa-miR-6832-3p, hsa-miR-6833-3p, hsa-miR-6845-3p, hsa-miR-6867-3p, hsa-miR-6868-3p, hsa-miR-6873-3p, hsa-miR-6881-3p,
hsa-miR-6892-3p, hsa-miR-6893-3p, hsa-miR-7110-3p, hsa-miR-7113-3p, hsa-miR-744-3p, hsa-miR-877-3p, hsa-miR-942-5p
